Organism: Homo sapiens
Source: Harmonizome dataset GO Biological Process Annotations 2025
Set type: biological process
Association: gene-biological process associations from curated gene annotations
Measurement: association by literature curation

Genes (11):
BBS4, CCDC120, CCDC68, CEP19, DCTN1, HOOK3, KIF3A, MAP1S, NIN, NINL, PCM1

Set: microtubule anchoring at centrosome
Any process in which a microtubule is maintained in a specific location in a cell by attachment to a centrosome. (Gene Ontology, GO_0034454)
Link: http://amigo.geneontology.org/amigo/term/GO:0034454
